Organism: Homo sapiens
Source: Harmonizome dataset NURSA Protein Complexes
Set type: protein complex
Association: protein-protein complex associations by identification of protein in complex recovered using IP-MS
Measurement: protein complex by immuno-precipitation followed by mass spectrometry

Genes (195):
ACACA ACLY ACTB ACTC1 ACTN4 AHCY AKAP13 ALDOA AP2A1 ARHGEF2 ARMC7 ATP6V1D B3GLCT BAG6 CAPNS1 CCAR2 CCT2 CCT3 CCT4 CCT5 CCT6A CCT6B CCT7 CCT8 CHD5
CLASP2 COG4 COPZ1 CRBN CSE1L DDB1 DDX43 DIAPH1 DLAT DLST DNAH5 DUSP9 ECHDC1 EEF1A2 EEF1G EEF2 EIF1AX EIF3B EIF3F EIF3K EIF4A1 EIF4A2 EIF4A3 EIF4G1 ELOC
ELP1 ENO1 EPRS1 ESRRG ETNK2 FAM43B FASN FEN1 FLII GAPDH GNL3L GPI GSN H2AC8 H2BC1 H2BC10 HELLS HNRNPD HNRNPU HNRNPUL2 HRNR HSD17B10 HSP90AA1 HSP90AB1 HSP90B1
HSPA1B HSPA1L HSPA4 HSPA5 HSPA6 HSPA8 HSPA9 HSPB1 HSPD1 IARS1 IGFBP3 ILF3 INO80 IPO4 IPO5 IPO7 IPO9 IQGAP1 KARS1 KGD4 KIF11 KIF5B KPNA2 KPNB1 LDHA
LDHB LRPPRC MAGED2 MCM7 MTREX MYH14 MYH9 MYL12A MYL6 MYO1E NPM1 NR3C1 NSUN2 NUCLEOLIN OGDH OGDHL PCBP1 PCBP2 PCMT1 PCNA PDE3A PDHA1 PDHB PDHX PDXDC1
PFAS PFKP PGK1 PKM PLIN3 PNO1 POLD1 PPIA PRDX1 PRDX2 PRKCSH PRMT1 PSMA5 PSMA8 PSMB2 PSMB3 PSMC5 PSMC6 PSMD3 PSME3 PTEN PUM1 RAB1A RAB1B RARS1
RBM39 RIC8A RIF1 RPL10A RPL11 RPL22 RPL23A RPL24 RPLP0 RPS27A RRM2 RRN3 RUVBL2 SART3 SERPING1 SERPINH1 SF3B3 SPAG5 SQSTM1 SRP14 STIP1 TARS1 TCP1 TKT TPI1
TPM3 TPR TRIM28 TRIP13 TUBA1B TUBA3E TUBB TUBB3 TUBB4B TUBB6 TXNRD1 UBA1 VCL XPO1 XRCC6 YWHAB YWHAE YWHAQ ZFP37 ZNF226

Gene list: BL2788 (PTEN)
